Organism: Saccharomyces cerevisiae S288C
Source: Alliance of Genome Resources disease annotations
Evidence codes: IEA electronic annotation

Associated genes (1):
- RRP7 (Rrp7p): implicated via orthology, IEA based on RRP7A (Hsa)

Disease: primary autosomal recessive microcephaly 28
A primary autosomal recessive microcephaly that is characterized by reduced head size (down to -8 SD) and variably impaired intellectual development apparent from early childhood and that has material basis in homozygous mutation in the RRP7A gene on chromosome 22q13.
Identifier: DOID:0051039
Synonyms: MCPH28
Parent terms: is a autosomal recessive primary microcephaly
